MP:0003205 testicular atrophy
Mus musculus, Enrichr library MGI Mammalian Phenotype 2017

Set type: genes associated with a phenotype

Genes (45):
- Hprt1 (hypoxanthine phosphoribosyltransferase 1)
- Kl (klotho)
- CCDC169-SOHLH2
- Cdkn2d (cyclin dependent kinase inhibitor 2D)
- Ptdss2 (phosphatidylserine synthase 2)
- Rbm5 (RNA binding motif protein 5)
- Pax8 (paired box 8)
- Agtpbp1 (ATP/GTP binding protein 1)
- Celsr1 (cadherin, EGF LAG seven-pass G-type receptor 1)
- Prdx4 (peroxiredoxin 4)
- Rapgef6 (Rap guanine nucleotide exchange factor (GEF) 6)
- Ddx4 (DEAD box helicase 4)
- Tert (telomerase reverse transcriptase)
- Tinf2 (Terf1 (TRF1)-interacting nuclear factor 2)
- Zbtb16 (zinc finger and BTB domain containing 16)
- Ubb (ubiquitin B)
- Phf13 (PHD finger protein 13)
- Hip1 (huntingtin interacting protein 1)
- Rnf168 (ring finger protein 168)
- Prokr2 (prokineticin receptor 2)
- Rad50 (RAD50 double strand break repair protein)
- Mcm8 (minichromosome maintenance 8 homologous recombination repair factor)
- Lrat (lecithin-retinol acyltransferase (phosphatidylcholine-retinol-O-acyltransferase))
- Cdkn2a (cyclin dependent kinase inhibitor 2A)
- E2f1 (E2F transcription factor 1)
- Pcyt1b (phosphate cytidylyltransferase 1, choline, beta isoform)
- Tdrd12 (tudor domain containing 12)
- Fancc (Fanconi anemia, complementation group C)
- Piwil2 (piwi-like RNA-mediated gene silencing 2)
- Brip1 (BRCA1 interacting protein C-terminal helicase 1)
- Ar (androgen receptor)
- Polg (polymerase (DNA directed), gamma)
- Slc26a4 (solute carrier family 26, member 4)
- Gtf2i (general transcription factor II I)
- Kif18a (kinesin family member 18A)
- Mcph1 (microcephaly, primary autosomal recessive 1)
- Wdr48 (WD repeat domain 48)
- Cks2 (CDC28 protein kinase regulatory subunit 2)
- Pex7 (peroxisomal biogenesis factor 7)
- Wwox (WW domain-containing oxidoreductase)
- Cdk2 (cyclin dependent kinase 2)
- Zfp42 (zinc finger protein 42)
- Smyd4 (SET and MYND domain containing 4)
- Ccne2 (cyclin E2)
- Tdrkh (tudor and KH domain containing protein)
